Compound: (4R,5R)-1,2-dithiane-4,5-diol
Species: Homo sapiens
Database: Probes & Drugs

Targets (5):
- RELB (RELB proto-oncogene, NF-kB subunit): inhibitor
- RELA (RELA proto-oncogene, NF-kB subunit): inhibitor
- NFKB2 (nuclear factor kappa B subunit 2): inhibitor
- REL (REL proto-oncogene, NF-kB subunit): inhibitor
- NFKB1 (nuclear factor kappa B subunit 1): inhibitor
